Gamma carboxylation, hypusinylation, hydroxylation, and arylsulfatase activation
Homo sapiens, Harmonizome dataset Reactome Pathways 2024

Link: https://reactome.org/PathwayBrowser/#/R-HSA-163841
Set type: pathway
Association: protein-pathway associations from curated pathways
Measurement: association by literature curation

Genes (61):
- ARSA (arylsulfatase A)
- ARSB (arylsulfatase B)
- ARSD (arylsulfatase D)
- ARSF (arylsulfatase F)
- ARSG (arylsulfatase G)
- ARSH (arylsulfatase family member H)
- ARSI (arylsulfatase family member I)
- ARSJ (arylsulfatase family member J)
- ARSK (arylsulfatase family member K)
- ARSL (arylsulfatase L)
- ASPH (aspartate beta-hydroxylase)
- BGLAP (bone gamma-carboxyglutamate protein)
- DHPS (deoxyhypusine synthase)
- DNAJC24 (DnaJ heat shock protein family (Hsp40) member C24)
- DOHH (deoxyhypusine hydroxylase)
- DPH1 (diphthamide biosynthesis 1)
- DPH2 (diphthamide biosynthesis 2)
- DPH3 (diphthamide biosynthesis 3)
- DPH5 (diphthamide biosynthesis 5)
- DPH6 (diphthamine biosynthesis 6)
- DPH7 (diphthamide biosynthesis 7)
- DRG1 (developmentally regulated GTP binding protein 1)
- DRG2 (developmentally regulated GTP binding protein 2)
- EEF2 (eukaryotic translation elongation factor 2)
- EIF5A (eukaryotic translation initiation factor 5A)
- EIF5A2 (eukaryotic translation initiation factor 5A2)
- ETF1 (eukaryotic translation termination factor 1)
- F10 (coagulation factor X)
- F2 (coagulation factor II, thrombin)
- F7 (coagulation factor VII)
- F8 (coagulation factor VIII)
- F9 (coagulation factor IX)
- FN3K (fructosamine 3 kinase)
- FN3KRP (fructosamine 3 kinase related protein)
- FURIN (furin, paired basic amino acid cleaving enzyme)
- GAS6 (growth arrest specific 6)
- GGCX (gamma-glutamyl carboxylase)
- ICMT (isoprenylcysteine carboxyl methyltransferase)
- JMJD4 (jumonji domain containing 4)
- JMJD6 (jumonji domain containing 6, arginine demethylase and lysine hydroxylase)
- JMJD7 (jumonji domain containing 7)
- KDM8 (lysine demethylase 8 (putative))
- OGFOD1 (2-oxoglutarate and iron dependent oxygenase domain containing 1)
- PROC (protein C, inactivator of coagulation factors Va and VIIIa)
- PROS1 (protein S)
- PROZ (protein Z, vitamin K dependent plasma glycoprotein)
- RCCD1 (RCC1 domain containing 1)
- RIOX1 (ribosomal oxygenase 1)
- RIOX2 (ribosomal oxygenase 2)
- RPL27A (ribosomal protein L27a)
- RPL8 (ribosomal protein L8)
- RPS23 (ribosomal protein S23)
- RPS6 (ribosomal protein S6)
- RWDD1 (RWD domain containing 1)
- STS (steroid sulfatase)
- SUMF1 (sulfatase modifying factor 1)
- SUMF2 (sulfatase modifying factor 2)
- TPST1 (tyrosylprotein sulfotransferase 1)
- TPST2 (tyrosylprotein sulfotransferase 2)
- U2AF2 (U2 small nuclear RNA auxiliary factor 2)
- ZC3H15 (zinc finger CCCH-type containing 15)
